Organism: Homo sapiens
Source: Harmonizome dataset HMDB Metabolites of Enzymes
Set type: metabolite
Association: protein-metabolite associations by manual literature curation
Measurement: association by literature curation

Genes (108):
AGK AKAP13 ARAF ARHGAP29 ARHGAP45 ARHGEF2 ARHGEF28 AWAT1 AWAT2 BRAF CDC42BPA CDC42BPB CDC42BPG CDIPT CDS1 CDS2 CEL CHPT1 CIT DAGLA DAGLB DEF8 DGAT1 DGAT2 DGAT2L6
DGKA DGKB DGKD DGKE DGKG DGKH DGKI DGKK DGKQ GAL3ST1 GMIP KSR1 KSR2 LIPC LIPE LIPF LIPG LPL MOGAT1 MOGAT2 MOGAT3 MYO9B PCYT1A PGS1 PITPNM1
PLCB1 PLCB2 PLCB3 PLCB4 PLCD1 PLCD3 PLCD4 PLCE1 PLCG1 PLCG2 PLCH1 PLCH2 PLCZ1 PLEKHM1 PLEKHM3 PLPP1 PLPP2 PLPP3 PNLIP PNLIPRP1 PNLIPRP2 PNLIPRP3 PNPLA2 PNPLA3 PNPLA4
PRKCA PRKCB PRKCD PRKCE PRKCG PRKCH PRKCI PRKCQ PRKCZ PRKD1 PRKD2 PRKD3 RAF1 RAPGEF2 RASGRP1 RASGRP2 RASGRP4 RASSF1 ROCK1 ROCK2 SGMS1 SGMS2 SLC27A1 STAC3 TNS2
TRPC3 TRPC6 TRPC7 UNC13A UNC13B UNC13C VAV2 VAV3

Gene list: DG(14:0/0:0/20:4n3)
Link: http://www.hmdb.ca/metabolites/HMDB55977
